# MP_ABNORMAL_NERVOUS_SYSTEM_TRACT_MORPHOLOGY

Organism: Mus musculus
Source: MSigDB 2026.2.Mm, Mammalian Phenotype Ontology

any structural anomaly in the structure of any bundle of myelinated nerve fibers following a defined path through the brain and/or spinal cord

Members (202):
2310061I04Rik, Abi2, Aff3, Akt3, Als2, Ank2, Ap3b1, Ap4e1, Ap5z1, App, Arfgef1, Arhgap35, Arhgap5, Arid1b, Arx, Atl1, Atoh7, Atr, B4gat1, Bhlhe22, Bmi1, Bola2, Cables1, Cacnb3, Canx,
Carm1, Casp9, Cd81, Cdk5r1, Celsr3, Chd7, Chn1, Clcn2, Clip2, Cntnap2, Crppa, Csf1r, Ctnnb1, Cul3, Dcc, Dclk1, Dhcr7, Dmrta2, Doc2a, Draxin, Dscam, Ebf1, Efnb1, Efnb2, Efnb3,
Eif4h, Elp2, Eml1, Emx1, Emx2, En1, Enah, Epha4, Epha8, Ephb1, Ephb2, Fbxo45, Fezf2, Fgf2, Fgfr2, Filip1, Foxc1, Foxg1, Fscn1, Fyn, Fzd3, Galc, Gap43, Gatad2b, Gdpd3,
Gfap, Gli3, Gt(ROSA)26Sor, Hesx1, Hfe, Hgs, Hirip3, Hoxb13, Hsf1, Hspa5, Hspd1, Htt, Iqsec2, Ireb2, Itpr3, Itsn1, Kcnq2, Kdm4b, Kif1b, Kif3b, Kifbp, Klf7, Kptn, L1cam, Lhx5,
Lrp2, Lynx1, Magee2, Man2c1, Map1b, Map3k12, Mapk8ip3, Marchf7, Marcks, Marcksl1, Mast1, Maz, Mbp, Mid1, Msi1, Msx1, Mvp, Mycbp2, Myt1l, Napa, Ndst1, Nfia, Nfib, Nfix, Nipbl,
Nmnat2, Nos2, Npas3, Npc1, Nr2e1, Nr2f1, Nrp1, Nrp2, Ntn1, Pah, Pax2, Pax6, Pdzd8, Pfdn1, Pitx2, Plaa, Plxna4, Ppm1l, Ppp4c, Prdm8, Prickle1, Psph, Pura, Pycr2, Qprt,
Rab18, Robo1, Robo3, Rpgrip1l, Sema3b, Sema3f, Shank3, Shtn1, Sim1, Slc12a6, Slc17a5, Slc1a4, Slc33a1, Slx1b, Sod1, Sox2, Sox3, Spg11, Spn, Spock3, Srrm4, Suz12, Svbp, Taok2, Tbr1,
Tcf4, Tert, Thoc2, Tmem175, Tmem67, Tor1a, Traf6, Trappc9, Trim67, Trim9, Tsku, Tubb2b, Tubb3, Tubb4a, Tubg1, Ube3b, Ulk4, Unc5c, Usp14, Vangl2, Vax1, Wasf1, Zdhhc13, Zdhhc9, Zfp423,
Zg16, Zic2

Exact source: MP:0000778
